Transcription factor: ZNF827 (zinc finger protein 827)
Species: Homo sapiens
Database: ChEA3 tissue library, all tissues
Content: genes co-expressed with the factor in samples of this tissue

Co-expressed genes (300):
SETSIP, OR11G1P, VDAC1P3, RP11-719L21.1, SLC36A3, OR2AD1P, OR7E23P, RP11-205M3.1, OR4A4P, OR4A19P, ALOX12P1, FAM47C, OR7E18P, OR4A47, CTC-559E9.12, OR7E43P, OR7E158P, PDLIM1P1, EIF2S2P5, OR7E31P, NPM1P17, OR2W5, OR7E46P, GS1-388B5.1, OR7E21P,
LRFN2, KCNB1, DHX9P1, GPR135, OR7E106P, OR7E109P, NPM1P14, OR7E111P, OR1N2, CEACAM20, FAM124B, EIF2S2P2, VDAC1P2, TACR1, OR7E24, OR7E47P, RBM20, KCNA3, DAPL1, UOX, ATP5F1CP1, FAM135B, CCDC150P1, CACNA1E, RP3-449O17.1,
COX6CP13, CTB-52I2.4, OTUD3, NWD2, SLC18A1, ILDR2, SETBP1, TNXA, PLXNA2, ZNF300P1, AC024560.3, FAM20A, TAS2R13, FAM117B, KCNK1, RP11-335E14.1, SYT17, VXN, RNASE10, RP1-152L7.5, PPY2P, NCOA6, CAMSAP2, GPR161, DPYSL2,
ALG6, GCOM1, FAM169BP, LRRC7, RASAL2, ZNF195, NFIB, PLPPR1, MAGI2, EDC4, RASD2, SORBS2, ERC1, ADCY4, KLHL24, STK3, AHI1, GAPDHP55, POU3F2, RMND1, ATP6V0D2, FBLN7, GRIA1, KATNBL1, MYT1L,
BAZ2B, TRMT2B, ANKRD36, PTPRD, BICC1, RSF1, FUT9, TOX3, OR7E13P, RP11-226E21.4, CDC42BPA, ABI2, RP11-801G16.2, CEP95, ZNF345, TP53BP1, DSCAML1, BRAFP1, RPL29P28, ACAP2, ZNF704, RP11-33B1.1, FRRS1L, ZFP3, PDS5B,
AFDN, AC007326.9, CEP89, ZNF462, KAT6B, RYR3, SEC22B, ATP8A2, TIAM2, FRG1HP, PLA2G5, CEP97, GRM5, ZNF547, NEMF, CHD7, PPIAP1, KCNN3, NELL1, ZNF532, ST6GAL2, RPL13P4, RP11-201O14.1, RP11-524C21.1, PHIP,
SOX5, ARMCX4, ERVFRD-1, DACH1, ARRDC3, MYEF2, NUDT3, JAKMIP2, MTUS2, TOX, HLX, FILIP1L, NBEA, VDAC2P3, NFIA, SPIRE1, PRKACB, KLF2P2, ARNT2, NRBF2P5, POGZ, JAM2, OGA, THAP12P9, USP46,
BMS1P1, GRIK2, PBX1, IL17RD, GPR22, AC073410.1, PGAP1, GOLGA8B, NUS1, BBX, CHD9, CTD-2062A1.2, NREP, AKAP9, ANKRD10, NPAP1, UNC80, TMEM108, ROBO2, RP11-529H22.1, ARL17B, SEMA3A, SOX4, AUTS2, SHANK1,
INSYN2A, CBR4, ZFAND4, RP11-16E23.4, NKTR, NRG4, EFCAB13, KLF8, SCG3, TTC3, ST18, KCNA4, GLG1, BCL11A, FNBP1L, CDKL5, SRGAP3, ELMOD1, ZC2HC1A, CTTNBP2, TULP4, DNAAF9, NPAS3, PRR4, MPDZ,
FZD3, GUSBP3, ADNP, KCNB2, ATRX, MAP2, RUNX1T1, SLC16A12, IFT81, PCLO, DAB1, REEP3, HMMR, DNAJC18, NHSL1, CNR1, TMEM178B, AC007899.3, RP11-295B17.6, PPP1R9A, ULK4, RC3H1, CDCP1, GPR137C, BCAS1,
STOX2, ENPP7P10, DCX, TNRC6A, GPR37L1, POU3F3, REV3L, OR7E94P, AKAP6, CAMTA1, AKT3, RP4-635E18.9, ANKRD20A19P, SATB2, PTRH1, RRAGD, CAPN8, CUX2, ETFDH, FXYD6-FXYD2, GABRB3, SGSM1, RAB33B, SCN1A, CARF,
DOK5, AC011043.1, SOX2, FEM1C, AC005752.10, PLEKHA5, SULF1, ELAVL4, ZNF626, GRIK1, CEP126, LTO1, ZNF677, TIA1, NCAM1, ZBTB20, MIEF1, TRAPPC8, MMS22L, GRIK3, TNIK, AC110299.5, TMEM185AP1, AC159540.14, SOX11
